Organism: Homo sapiens
Source: Enrichr library ENCODE TF ChIP-seq 2015
Set type: target genes near binding peaks of a transcription factor in ChIP experiments
Resource: http://genome.ucsc.edu/ENCODE/downloads.html

Genes (1999):
A1BG, AAGAB, AASS, ABCA17P, ABCB4, ABCD2, ABHD12B, ABO, ABR, ABRAXAS1, ABTB3, ACADVL, ACBD3, ACBD6, ACER2, ACHE, ACIN1, ACO2, ACOT13, ACP7, ACSS1, ACSS3, ACTB, ACTN2, ACTN3,
ACTR3C, ACTR5, ACYP1, ADAM11, ADAM12, ADAM23, ADAM33, ADAMTS13, ADAMTS16, ADAMTSL3, ADAMTSL4, ADAMTSL5, ADCY3, ADCY5, ADCY8, ADD2, ADGRB3, ADGRG2, ADIRF, ADISSP, ADORA2A-AS1, ADORA2B, ADRA1A, ADRA1D, AFF1,
AFF4, AGAP11, AGO1, AGPAT2, AGTR1, AHSA1, AJUBA, AK3, AK7, AKAIN1, AKAP12, AKAP6, AKR1E2, ALAS1, ALCAM, ALDH1L1, ALDH5A1, ALDH6A1, ALK, ALKAL1, ALKAL2, ALKBH1, ALOX15, ALOX15B, ALOX5,
ALX3, AMER2, AMIGO3, AMPD3, ANAPC15, ANGPT1, ANGPT2, ANKDD1A, ANKRD13B, ANKRD18B, ANKRD18DP, ANKRD20A8P, ANKRD29, ANKRD42, ANKRD45, ANO1, ANO3, ANO5, ANO8, ANXA3, AOPEP, AP1M2, AP3S2, APLN, APLP1,
APOB, APP, APTX, AQP5, ARAP2, ARC, ARFGEF3, ARHGAP1, ARHGAP27, ARHGAP4, ARHGAP45, ARHGEF1, ARHGEF16, ARHGEF26-AS1, ARHGEF37, ARID4A, ARK2C, ARL14EP, ARL5C, ARMC1, ARMC5, ARMCX4, ARMH4, ARRDC3, AS3MT,
ASB1, ASB16, ASCL1, ASF1B, ASIC2, ASMT, ASNSD1, ASPNAT, ASTN1, ASXL3, ATAD1, ATG3, ATG5, ATL1, ATP2B2, ATP5MC2, ATP5MJ, ATP6AP2, ATP6V0CP3, ATP6V1C2, ATP7B, ATP8B1, ATP8B5P, ATRNL1, AUH,
B3GALT5-AS1, B3GLCT, B3GNT3, B3GNT7, BABAM1, BANF1, BANF2, BATF3, BCAM, BCDIN3D, BCL2L13, BCL6B, BCO2, BCOR, BDH2, BDNF, BEX2, BHLHE23, BLOC1S6, BMAL1, BMP6, BMP8A, BNC1, BOLL, BRINP2,
BRSK2, BSDC1, BTAF1, BTBD8, BUB1B, BUD31, C10orf53, C10orf71, C11orf71, C12orf56, C12orf57, C14orf180, C14orf39, C15orf40, C15orf61, C1orf87, C1QA, C1QL1, C1QTNF12, C21orf58, C22orf23, C2orf72, C3orf62, C3orf70, C3orf80,
C5orf52, C8orf34, CA14, CA4, CA5BP1, CACNA1A, CACNA1C, CACNA1D, CACNA2D2, CACNB4, CACNG4, CACYBP, CADM4, CADPS2, CALB1, CALCR, CALHM5, CAMK4, CAMTA1, CAMTA2, CAND2, CARMIL3, CASKIN1, CASP7, CBLN4,
CBS, CCDC136, CCDC148, CCDC150, CCDC157, CCDC160, CCDC178, CCDC180, CCDC185, CCDC186, CCDC34, CCDC39, CCDC43, CCDC63, CCDC81, CCDC88C, CCDC93, CCKAR, CCKBR, CCNI, CCNP, CD200, CD300A, CD55, CDADC1,
CDC25C, CDC26, CDC27, CDC42BPG, CDC73, CDCA7L, CDH22, CDH4, CDHR2, CDKL2, CDKL3, CDX1, CECR7, CELF5, CELF6, CELSR1, CELSR3, CENPF, CENPK, CENPO, CEP135, CEP162, CEP290, CEP76, CERKL,
CERS3, CERS4, CFAP144, CFAP161, CFAP210, CFAP221, CFAP276, CFAP298, CFAP61, CFAP73, CFAP74, CFAP90, CFAP91, CFAP95, CFL1P1, CGAS, CGN, CHAD, CHCHD2, CHGB, CHMP4C, CHN1, CHRD, CHRM1, CHRNA4,
CHRNA5, CHRNB4, CHRNE, CHST13, CHST6, CHST9, CHSY3, CIAO2A, CIART, CIITA, CIMAP1C, CIMAP1D, CIMAP3, CIMIP2C, CITED2, CIZ1, CKS1B, CLDN23, CLDN3, CLDN4, CLDN6, CLEC2L, CLGN, CLNS1A, CLPB,
CLPSL2, CLSTN3, CLTB, CLU, CLUHP3, CLVS1, CLVS2, CLXN, CMKLR2, CMPK2, CMTM2, CNFN, CNKSR2, CNOT1, CNPY3, CNTN2, CNTN5, CNTNAP2, CNTNAP5, COBL, COL14A1, COL25A1, COL4A3, COL4A4, COL5A3,
COL6A5, COL9A3, COLCA1, COMMD1, COPB2, COPS2, COQ8B, CORO2A, COX15, COX16, COX4I1, COX4I2, COX6A2, COXFA4L3, CPE, CPLX1, CPLX3, CPNE7, CPQ, CPT1A, CPVL, CPXM1, CRACR2B, CRAT, CRB3,
CREBL2, CREG2, CRIP3, CRX, CRYBB2P1, CRYGD, CST6, CSTF2T, CTRL, CTSF, CTSL, CTXN2, CWC27, CWH43, CXADR, CXCL12, CXCL3, CYB5A, CYB5R2, CYBRD1, CYGB, CYP2J2, CYP2S1, CYP4F22, CYP7B1,
CYRIB, CYTH2, CZIB, DACT3, DAPK2, DARS1, DAW1, DBT, DBX1, DBX2, DCAF11, DCAF17, DCK, DCP1A, DCUN1D5, DDX23, DDX25, DDX31, DDX39B, DEGS2, DENND11, DEUP1, DFFA, DGCR11, DGCR5,
DGCR6, DGKD, DGKG, DGKH, DHDH, DHRS4, DHX35, DHX40, DIAPH2, DIO3, DIPK1C, DIRAS2, DKK4, DLEU7, DLGAP4, DLL3, DLST, DLX4, DMC1, DMRTA2, DNAH10, DNAH3, DNAH6, DNAH8, DNAI2,
DNAJB11, DNAJB7, DNAJC17, DNMBP-AS1, DNMT3A, DOC2A, DOCK8, DOK2, DOK4, DOK5, DOK7, DOLPP1, DPP4, DPP7, DPY19L2P4, DRAM1, DRC11, DRD2, DUOX2, DUOXA2, DUS3L, DUSP18, DUSP19, DUSP26, DUT,
DYDC1, DYDC2, DYNC1I1, DYNC2H1, DYNLRB2, DZANK1, E2F4, EBF2, EBLN3P, ECH1, ECHDC1, ECHDC2, EED, EEF1A1, EGFL6, EHD3, EID2B, EIF1AD, EIF2AK3, EIF2AK4, EIF2B1, EIF2B2, EIF3M, EIF4ENIF1, ELAPOR1,
ELAVL2, ELAVL3, ELAVL4, ELN, ELOVL4, EMB, EMBP1, EMC1, EMC8, EML5, EML6, EMP2, ENG, ENOX1, ENPP5, ENTPD3, ENTREP2, EOMES, EPB41L3, EPB41L4A, EPB41L4A-DT, EPB41L5, EPHA6, EPHB6, EPHX3,
EPS8L1, ERBB2, ERICH6B, ERLIN2, ERMN, ESD, ESRP2, ESX1, ETFA, ETNK2, ETNPPL, ETS1, ETV1, ETV7, EXD3, EXOC6B, EXOG, EXOSC3, F11R, F2RL1, FAAH, FADS6, FAHD1, FAIM2, FAM114A2,
FAM120A2P, FAM120B, FAM131B, FAM135B, FAM151B, FAM153CP, FAM169A, FAM184B, FAM201A, FAM20A, FAM218A, FAM219B, FAM32A, FAM43A, FAM78A, FAM89A, FAR1, FARP1, FARS2, FAXC, FBLL1, FBLN5, FBLN7, FBN2, FBXL16,
FBXL19-AS1, FBXO10, FBXO22, FBXO39, FBXO4, FBXO44, FBXW11, FGF20, FGFR1, FGFR4, FHIT, FKBP15, FKBP5, FKTN, FLJ35024, FLJ36000, FLT3, FLT4, FNBP1L, FOXA1, FOXF2, FOXI2, FOXI3, FOXN4, FOXO1,
FOXO4, FOXR1, FRAS1, FREM2, FREM3, FRMPD4, FRZB, FTO, FUT4, FXYD7, FZD1, FZD10, FZD10-AS1, FZD9, GAB3, GABPA, GABPB2, GABRA2, GABRG3, GABRQ, GADL1, GAL3ST1, GAL3ST3, GALK2, GALNT3,
GALNT9, GALNTL6, GAREM2, GAS2, GATA6, GATC, GBGT1, GCDH, GCN1, GDAP1, GEMIN5, GFM2, GFRA3, GIMAP8, GIPC2, GJA3, GJA4, GLCE, GLMN, GLP1R, GLRA1, GLRX5, GLS2, GNAZ, GNG8,
GNMT, GNPDA2, GOLGA5, GOLGA7B, GOLGA8B, GOLT1A, GOT1, GOT2, GPC4, GPM6A, GPM6B, GPR12, GPR139, GPR143, GPR161, GPR18, GPR27, GPR50, GPR6, GPR63, GPRASP2, GRAMD2A, GRB14, GREB1L, GREM1,
GRHL1, GRIN1, GRK2, GRM6, GRM8, GSAP, GSC, GSDMD, GSTCD, GSTT1, GTF2H3, GTF3C4, GTPBP3, GUCY1A2, GUCY1B1, GUSBP11, GUSBP5, GYPC, H2AJ, H2AX, H2BC21, H3-3B, H3C12, H3C7, H3C8,
HAGH, HAMP, HAP1, HAR1B, HCG26, HCK, HCN2, HCN3, HCRTR2, HDAC9, HDDC3, HELQ, HELT, HEMK2, HENMT1, HEPACAM, HERC6, HES5, HES6, HES7, HEXA, HEXA-AS1, HEY2, HFM1, HIF1AN,
HIGD2B, HORMAD2, HOXB1, HOXB13, HPCA, HPCAL4, HPF1, HPN, HPS6, HR, HRH2, HS3ST2, HS6ST1, HSD17B12, HSD17B4, HSP90B1, HSPA12B, HSPA4, HSPA5, HTATIP2, HTR1E, HTR6, ICAM1, IDE, IDH3B,
IFITM1, IFNAR1, IFNLR1, IGFBP2, IGFBP5, IGFBPL1, IGFL3, IKZF3, IL10RA, IL15RA, IL27RA, IL36G, IL7, IMPACT, INAVA, INGX, INKA1, INPP1, INPP4B, INSM2, INTS12, INTS4P1, IQCH, IQGAP3, IRAG1,
IRAK3, IREB2, IRX3, ISM2, ISOC2, ITGA8, ITGB4, ITIH5, JAM3, JHY, JPH3, JUN, KANK1, KATNB1, KCNA3, KCNA4, KCNA5, KCNA6, KCNA7, KCNC3, KCND2, KCNH3, KCNH6, KCNIP4, KCNJ3,
KCNJ4, KCNJ5-AS1, KCNK12, KCNK13, KCNK5, KCNK6, KCNMB4, KCNN1, KCNN2, KCNQ5, KCNS1, KCNV1, KCTD19, KDELR1, KDF1, KDM4A, KDR, KHDC1, KHDRBS2, KIAA0040, KIAA0319, KIF12, KIF19, KIF1A, KIF5A,
KIRREL2, KLF4, KLF9, KLHL20, KLHL28, KNOP1, KPNB1, KREMEN1, KRT18P55, KRT222, KRT7, KRT81, KRTAP10-4, L2HGDH, L3MBTL1, L3MBTL2, LACTB2, LAMA3, LAMA5, LANCL3, LDB3, LENG1, LEP, LGI4, LGR6,
LHCGR, LHFPL3, LIN52, LINC00336, LINC00473, LINC00475, LINC00485, LINC01621, LINC02249, LINC02716, LIPG, LLGL2, LMF1, LMTK1, LOC100128264, LOC100128338, LOC100128640, LOC100128811, LOC100130522, LOC100130581, LOC100132273, LOC100133991, LOC100134368, LOC100190938, LOC100270746,
LOC100286979, LOC100287177, LOC100287846, LOC100288846, LOC100289230, LOC100289495, LOC100289509, LOC100499484, LOC100505483, LOC100505540, LOC100505715, LOC100506068, LOC100506207, LOC100506343, LOC100506409, LOC100506599, LOC100506713, LOC100506746, LOC100506810, LOC100506874, LOC100507055, LOC100507096, LOC100507240, LOC100507391, LOC100507589,
LOC148709, LOC149134, LOC151174, LOC157627, LOC200726, LOC254099, LOC255130, LOC283143, LOC283392, LOC283683, LOC283761, LOC284080, LOC285370, LOC285965, LOC338651, LOC340073, LOC375196, LOC375295, LOC386597, LOC387647, LOC388588, LOC388630, LOC389033, LOC389332, LOC389493,
LOC389705, LOC392232, LOC400027, LOC400456, LOC400940, LOC440288, LOC440925, LOC494558, LOC643037, LOC643201, LOC643339, LOC643387, LOC643669, LOC645166, LOC646862, LOC648809, LOC728012, LOC728558, LOC728613, LOC728739, LOC729852, LONRF1, LOXL4, LPAR2, LPAR3,
LRCH2, LRIF1, LRIG2, LRP2, LRRC10B, LRRC25, LRRC3, LRRC36, LRRC49, LRRC56, LRRC61, LRRC75A, LRRC8E, LRRCC1, LRRK1, LRRN2, LSR, LTA4H, LUZP2, LVRN, LYNX1, LYPD5, LZTS3, MAB21L1, MACF1,
MACROH2A2, MAD1L1, MAGEL2, MAGI2, MAL, MALT1, MAMDC2, MANEAL, MANF, MANSC1, MAOA, MAP3K13, MAP3K15, MAP3K8, MAP6, MAP7D2, MAPK1IP1L, MAPK4, MAPRE2, MARCHF11, MARCHF9, MARK1, MARK2P9, MATK, MATN2,
MBD1, MBIP, MBP, MBTPS2, MCF2L, MCF2L2, MCHR1, MCIDAS, MCM5, MCOLN3, MCRS1, MCTP1, MDGA2, MDP1, MED14, MED23, MED4, MEF2B, MEIOB, MEIOC, MEOX2, METAP1D, METAP2, METTL5, MFAP1,
MFAP3, MFSD2B, MFSD6, MFSD6L, MGAT3, MGC12916, MGC14436, MGC2889, MGST3, MIF-AS1, MINPP1, MIR122, MIR124-1, MIR184, MIR190A, MIR203A, MIR203B, MIR210HG, MIR219A2, MIR3124, MIR3143, MIR3150A, MIR3150B, MIR3152, MIR3591,
MIR3652, MIR3665, MIR3689D1, MIR3939, MIR4322, MIR4488, MIR4497, MIR4520-1, MIR4634, MIR4714, MIR4792, MIR596, MIR675, MIR92B, MIRLET7D, MITD1, MIXL1, MKLN1, MKRN3, MKS1, MLC1, MLKL, MLNR, MMADHC, MMP24,
MMP28, MNAT1, MNS1, MOB4, MOCOS, MOGAT1, MORN2, MOSPD3, MOXD1, MPP2, MPV17L2, MPZL2, MPZL3, MRPL11, MRPL3, MRPL30, MRPL39, MRPL53, MRPS14, MRPS15, MRPS18C, MRPS30, MRPS31, MRTO4, MSI1,
MSL3B, MSRB1, MSX1, MSX2P1, MT1JP, MTF2, MTFR2, MTHFD2, MTMR11, MTMR4, MTMR7, MTNR1A, MUC4, MUC6, MVD, MXD1, MYBBP1A, MYCL, MYCNOS, MYH11, MYLK4, MYO18A, MYO3A, MYO5A, MYO5B,
MYORG, MYRIP, MZF1, NACAD, NACC1, NAGK, NAGPA, NBEA, NCAPD3, NCCRP1, NCMAP, NDFIP1, NDOR1, NDUFA6, NDUFB7, NECAB1, NEDD4, NEK9, NELL1, NEXMIF, NFASC, NFE2, NFYA, NFYB, NGDN,
NGRN, NHLRC1, NIBAN1, NID1, NIF3L1, NIM1K, NINJ2, NIPAL1, NKAIN1, NKAIN2, NKAIN3, NKAIN4, NLGN3, NLGN4Y, NMBR, NMUR1, NOAZFP, NOL4, NOL7, NOXA1, NPAS3, NPBWR1, NPFFR1, NPFFR2, NPHS2,
NPM2, NPPB, NPR3, NPY2R, NPY5R, NQO1, NR4A1, NRG3, NRK, NRROS, NSA2, NSMCE2, NT5C2, NT5DC1, NTN5, NUBP2, NUDT10, NUDT4, NUDT4B, NUP107, NUP160, NUP210, NUP214, NUP37, NUP54,
NXPH2, NXPH3, OBI1, OFD1, OGDHL, OGFOD2, OGFR, OLFML2A, OPRL1, OSGIN1, OSMR, OTOF, OTOP1, OTOP3, OTP, OVOL1, OVOL2, OXCT2, OXGR1, P2RX2, P4HA3, P4HB, PACRGL, PACSIN1, PAF1,
PAFAH1B2, PAICS, PAK6-AS1, PALM3, PAPLN, PAPSS1, PARP15, PARPBP, PAX1, PCARE, PCCA, PCDH7, PCDHAC1, PCNX4, PCP4, PCSK2, PDAP1, PDE1C, PDE4B, PDE8B, PDE9A, PDIA6, PDK4, PDP2, PDXP,
PDZD4, PENK, PERP, PET117, PEX11A, PEX5, PEX5L, PFKFB2, PGA3, PGAP3, PGBD4, PGCKA1, PGGHG, PGGT1B, PGM2, PGM5, PGP, PHACTR3, PHF5A, PHOSPHO2, PHOSPHO2-KLHL23, PHOX2B, PHYKPL, PI4K2A, PICK1,
PIGH, PIGP, PIK3AP1, PIK3R5, PIP4P1, PIP5K1A, PIR, PKD2L1, PKDREJ, PKHD1L1, PKP2, PKP4, PLA2G3, PLAGL1, PLBD1, PLCB2, PLCG2, PLCXD1, PLEC, PLEKHA7, PLEKHF1, PLEKHF2, PLIN5, PLK5, PLPPR3,
PLPPR4, PLXDC1, PM20D2, PMPCB, PNPO, PODXL, POLE, POLR1A, POLR2F, POLR2I, POLR2K, POLR3F, POM121L2, PON3, POP4, PP12613, PPAT, PPIL3, PPME1, PPOX, PPP1R14A, PPP1R1B, PPP1R36, PPP1R42, PPP2R2C,
PPP5C, PPT1, PPWD1, PRCP, PRDM11, PRDM16, PRDX2, PREX2, PRIMA1, PRKAA2, PRKAB1, PRKACA, PRKAG2, PRKCG, PRLHR, PRMT2, PRMT6, PRMT7, PRND, PROC, PRPF31, PRPF4, PRR11, PRR19, PRR5,
PRRG3, PRRT3, PRRT4, PRRX1, PRSS12, PRSS22, PRSS35, PSD2, PSKH2, PSMA3-AS1, PSMA4, PSMA6, PSMB5, PSMD14, PSMG4, PSTPIP2, PTCD3, PTENP1, PTGER3, PTGFR, PTGS1, PTH2R, PTPA, PTPN5, PTPRO,
PTRH2, PTRHD1, PURG, PVALEF, PXMP2, PXMP4, PYGL, QPCTL, QTRT1, RAB11FIP1, RAB19, RAB27B, RAB33A, RAB36, RAB37, RAB3C, RAB6B, RAB6C, RAB6D, RABGGTA, RACK1, RAD51AP2, RAET1K, RAET1L, RAMP2,
RAMP3, RANBP10, RAPGEF6, RASA4CP, RASGEF1A, RASGRF1, RASGRF2, RASIP1, RASL11A, RASSF5, RBM14, RBM14-RBM4, RBM22, RBM25, RBM41, RBM47, RBM48, RBM7, RBP7, RBPMS2, RCAN2, RCAN3, RCAN3AS, RCOR2, RCSD1,
RDH13, REC8, REEP6, RELA, RELN, RERG, RFX6, RGCC, RGS22, RGS7BP, RHBDF2, RHBG, RHCG, RHPN1, RHPN1-AS1, RIBC2, RIC3, RIIAD1, RIMOC1, RIMS1, RMST, RNASEK, RNASEK-C17orf49, RNF121, RNF125,
RNF13, RNF157, RNF180, RNF182, RNF212, RNF224, RNF25, RNF6, RNPC3, RNU12, RNU4ATAC, RPA2, RPAP1, RPAP2, RPF2, RPGRIP1L, RPIA, RPL10A, RPL29, RPL37, RPS13, RPS14, RPS25, RPS27, RPS3A,
RPS6KA2, RPS8, RRAGA, RRAGD, RRP15, RSPH4A, RSPO4, RTKN2, RTL8A, RTN4RL1, RTP5, RUMY2, RUNDC3B, RYR3, SACK1B, SACK1H, SACS, SAMD5, SAMM50, SAR1B, SARM1, SBSPON, SCAND3, SCGN, SCN2B,
SCN3B, SCN4B, SCN5A, SCNN1B, SCRT1, SCTR, SCUBE1, SCUBE2, SDCBP, SDF2L1, SDHAP3, SDHC, SDK2, SDR42E1, SEC24B, SEC31B, SEL1L, SEMA5B, SEPHS2, SERHL, SERHL2, SERPINA6, SERPINB9, SERPINE3, SERPINI1,
SF3B6, SFRP4, SFRP5, SFT2D1, SGK1, SGPP2, SGSM1, SH2D3A, SH3BGRL2, SH3GLB1, SH3YL1, SHC1, SHC2, SHCBP1L, SHD, SHISA2, SHISAL2A, SHISAL2B, SHROOM2, SHTN1, SIGLEC6, SIM1, SINHCAF, SIX1, SKA2,
SKAP1, SLAIN1, SLAMF8, SLC12A2-DT, SLC12A8, SLC13A5, SLC14A1, SLC15A3, SLC16A12, SLC16A6, SLC16A9, SLC17A8, SLC18A3, SLC19A3, SLC1A1, SLC22A8, SLC24A3, SLC25A18, SLC25A21, SLC25A23, SLC25A33, SLC26A5, SLC26A8, SLC26A9, SLC27A2,
SLC27A3, SLC27A6, SLC2A14, SLC2A4, SLC30A10, SLC30A2, SLC35A1, SLC35A5, SLC35B3, SLC35D3, SLC35F2, SLC36A1, SLC37A4, SLC38A4, SLC38A8, SLC3A2, SLC40A1, SLC47A1, SLC52A1, SLC5A5, SLC5A7, SLC5A8, SLC67A2, SLC6A15, SLC6A20,
SLC6A3, SLC7A10, SLC7A2, SLC7A3, SLC7A4, SLC7A6OS, SLC9A8, SLEAR, SLFN11, SLFN12L, SLIT2, SLITRK1, SLX4, SMARCD3, SMC1B, SMCO4, SMG7, SMIM43, SMIM5, SMOC2, SNAI3, SNAI3-AS1, SNAP25, SNAPC3, SNAPC5,
SNHG1, SNHG10, SNORD17, SNORD25, SNORD52, SNORD55, SNORD76, SNORD77, SNRNP200, SNRNP40, SNRNP70, SNRPA1, SNRPB2, SNTA1, SNTG1, SNX15, SNX16, SNX31, SNX32, SOD3, SORBS2, SORBS3, SORCS1, SORCS3, SORL1,
SOSTDC1, SOWAHA, SOWAHD, SP110, SP9, SPAG1, SPATA6L, SPDYA, SPECC1, SPG11, SPG7, SPHKAP, SPIB, SPINK2, SPINT1, SPINT2, SPPL2A, SPRNP1, SPRYD7, SPSB4, SPTBN4, SPTSSB, SREK1IP1, SRPRB, SRRM4,
SRSF12, SRSF5, SRSF7, SSBP3, SSTR3, ST20-MTHFS, ST6GALNAC2, ST6GALNAC5, ST8SIA2, STBD1, STC1, STEAP2, STEAP4, STIL, STK26, STK32A, STK36, STOX1, STPG2, STX16, STX16-NPEPL1, STXBP2, STXBP6, STYK1, SUFU,
SUGCT, SULF2, SUMF1, SYBU, SYCE1, SYCE3, SYCP1, SYCP2L, SYK, SYN1, SYNE1, SYNE2, SYP, SYT1, SYT13, SYT14, SYT4, SYT5, SYT6, TACR1, TAF10, TAF1C, TAMALIN, TANGO6, TAS2R40,
TBC1D2, TBC1D21, TBC1D32, TBCA, TBCCD1, TBL1Y, TBX21, TBX3, TCEAL2, TCF15, TCF7, TCN2, TCOF1, TDP2, TDRP, TEKT3, TEKTL1, TENT5A, TENT5C, TESC, TET1, TEX261, TF, TFAP2C, TFB1M,
TFPT, TGFB2, THAP10, THBS4, THNSL2, THOC1, THSD1, THSD7A, THUMPD3, TICRR, TIGAR, TIGD7, TIMM13, TIMM22, TIMM44, TIPRL, TLCD4-RWDD3, TLE1, TLE2, TLR2, TLX1, TLX1NB, TM6SF2, TM7SF3, TMA16,
TMC2, TMC5, TMC8, TMEFF2, TMEM105, TMEM106B, TMEM106C, TMEM108, TMEM131, TMEM132E, TMEM135, TMEM145, TMEM14B, TMEM151A, TMEM168, TMEM170B, TMEM176A, TMEM196, TMEM203, TMEM215, TMEM245, TMEM248, TMEM272, TMEM278, TMEM38A,
TMEM39A, TMEM45B, TMEM62, TMEM63C, TMEM69, TMEM92, TMIE, TMSB4Y, TMTC3, TNFRSF10A, TNFRSF10A-DT, TNPO3, TOGARAM1, TOM1L1, TOMM20L, TOPORS, TOR1AIP1, TOR2A, TOX2, TPD52, TPH2, TPI1P2, TPPP, TPR, TPRKB,
TPTEP1, TRABD2A, TRAPPC12, TRAPPC2, TRAPPC4, TRARG1, TRIAP1, TRIM36, TRIM46, TRIM47, TRIM58, TRIM59, TRIM68, TRIM7, TRPA1, TRPC5, TRPM3, TRPV4, TSHR, TSNAXIP1, TSPAN15, TSPAN33, TSPYL2, TTC22, TTC3,
TTC32, TTC34, TTC39A, TTC41P, TTLL1, TTLL10, TTLL6, TTLL7, TTPA, TTTY14, TUBBP5, TUBGCP5, TUT1, TXNRD1, TYK2, TYW5, UBAC2, UBAC2-AS1, UBALD2, UBE2I, UBE2L6, UBE2Q2P1, UBE2W, UBE4A, UBL7,
UBQLN1, UBR1, UBXN2B, UCHL3, UCP1, UGT3A2, ULBP3, UMODL1-AS1, UMPS, UNC5C, UNC80, UQCRB, USF1, USP1, USP15, USP18, USP2, USP43, USP5, UTS2B, UTY, VMO1, VMP1, VPREB1, VPS13A,
VPS13C, VPS26B, VPS39, VTA1, VWA3B, VWA8, WASF2, WASHC5, WBP1, WDR36, WDR41, WDR72, WDR89, WDR93, WFDC1, WFIKKN2, WIF1, WNK2, WNT3A, WRN, XAB2, XK, XKR9, XKRX, XRCC3,
XYLT2, YAE1, YBX1, YBX2, YBX3P1, YTHDC2, ZBTB16, ZBTB45, ZBTB48, ZBTB5, ZBTB7B, ZBTB8B, ZC2HC1C, ZC3H14, ZCCHC7, ZDHHC15, ZFAND4, ZFP3, ZFP36L2, ZFPM2, ZFYVE19, ZFYVE27, ZKSCAN7, ZMAT3, ZMAT4,
ZMYM5, ZNF14, ZNF141, ZNF165, ZNF180, ZNF204P, ZNF23, ZNF232, ZNF248, ZNF252P, ZNF252P-AS1, ZNF284, ZNF285, ZNF296, ZNF317, ZNF324, ZNF345, ZNF365, ZNF391, ZNF398, ZNF408, ZNF420, ZNF425, ZNF467, ZNF517,
ZNF518B, ZNF542P, ZNF548, ZNF574, ZNF576, ZNF644, ZNF660, ZNF678, ZNF684, ZNF688, ZNF70, ZNF709, ZNF75A, ZNF763, ZNF77, ZNF777, ZNF790, ZNF8, ZNF804B, ZNF853, ZNF91, ZSCAN22, ZSCAN23, ZSWIM5

Gene list: EZH2 astrocyte hg19
